Organism: Homo sapiens
Source: miEAA, MNDR precursor

microRNAs (2):
hsa-mir-21, hsa-let-7b

microRNA set: Breast ductal carcinoma
